Organism: Homo sapiens
Source: Enrichr library lncHUB lncRNA Co-Expression
Set type: genes whose expression correlates most with the named gene across public RNA-seq samples
Resource: https://amp.pharm.mssm.edu/lnchub/

Genes (100):
SYT5, CELF3, USP17L5, ANKRD60, MSX1, KISS1R, SPTB, DLK1, PLA2G2C, GLCCI1, CCDC188, RGS4, OR8U3, AMPD2, DDC, HAND2, USP17L25, STX18, RD3, PCDH11Y, VHLL, DBH, OR5K4, MTRNR2L8, CDH22,
FAM163B, ZFHX2, DCST2, DRC4, OR13C8, C16orf82, DEFB116, TMEM145, EGFL7, PRL, TBC1D30, USP17L27, SPMAP2L, HSPB7, USP17L23, PPIAL4H, ADORA2A, NEUROD4, USP17L18, USP17L26, GLB1L3, CTXN2, GPR139, SHISA3, QDPR,
CHGA, CFAP61, OSTN, SCG2, PDZD7, OR10K2, USP17L28, MARCHF4, PHOX2B, DGKK, SLC29A4, KCNK9, SLC18A2, THEM4, NUDT17, OR1S1, GNAS, SYT4, PTPRN, COX4I2, CCDC184, P4HTM, TMEM179, CDKL2, NUP210L,
SLC1A7, MTLN, IFNA4, BAIAP3, OR6K6, ZNF692, L1CAM, SEZ6L2, SYT2, PRLHR, EEF1A2, RALYL, PPP2R5B, ACAD8, ANAPC4, USP17L19, SHF, GABRD, SOBP, OR5W2, USP17L22, OR10C1, KCNH2, PCDH11X, SLC18A1

Gene list: LINC01047
